# GDP-glucose biosynthesis II

Organism: Homo sapiens
Source: Biocyc, Enrichment Map gene sets

Genes (7):
GCK, HK1, HK2, HK3, HKDC1, PGM1, PGM2

Identifier: PWY-5661-1
